Organism: Homo sapiens
Source: Probes & Drugs

Targets (21):
- BRSK1 (BR serine/threonine kinase 1): biochemical pActivity 5.4
- CDC42BPA (CDC42 binding protein kinase alpha): biochemical pActivity 5.2
- CDK1 (cyclin dependent kinase 1): biochemical pActivity 5.2
- CDK2 (cyclin dependent kinase 2): biochemical pActivity 5.1
- CDK5 (cyclin dependent kinase 5): biochemical pActivity 5.5
- CDK8 (cyclin dependent kinase 8): biochemical pActivity 5.6
- CHUK (component of inhibitor of nuclear factor kappa B kinase complex): biochemical pActivity 5.5
- CLK4 (CDC like kinase 4): biochemical pActivity 6.5
- LRRK2 (leucine rich repeat kinase 2): biochemical pActivity 6.1
- LTK (leukocyte receptor tyrosine kinase): biochemical pActivity 5.9
- PKN2 (protein kinase N2): biochemical pActivity 7.0
- PRKACA (protein kinase cAMP-activated catalytic subunit alpha): biochemical pActivity 4.67
- PRKCD (protein kinase C delta): biochemical pActivity 6.1
- PRKCQ (protein kinase C theta): biochemical pActivity 7.1
- PRKD3 (protein kinase D3): biochemical pActivity 5.4
- PRKG2 (protein kinase cGMP-dependent 2): biochemical pActivity 6.0
- PRKX (protein kinase cAMP-dependent X-linked catalytic subunit): biochemical pActivity 6.2
- ROCK1 (Rho associated coiled-coil containing protein kinase 1): biochemical pActivity 8.7
- ROCK2 (Rho associated coiled-coil containing protein kinase 2): biochemical pActivity 7.1
- RPS6KA5 (ribosomal protein S6 kinase A5): biochemical pActivity 6.2
- STK3 (serine/threonine kinase 3): biochemical pActivity 5.1

Compound: Y-27632
